# PIWIL2

Organism: Homo sapiens
Source: Harmonizome dataset Pathway Commons Protein-Protein Interactions
Set type: interacting protein
Association: protein-protein associations from low-throughput or high-throughput protein-protein interaction data
Measurement: association by data aggregation

piwi-like RNA-mediated gene silencing 2. PIWIL2 belongs to the Argonaute family of proteins, which function in development and maintenance of germline stem cells (Sasaki et al., 2003 [PubMed 12906857]).[supplied by OMIM, Mar 2008] (NCBI Entrez Gene Database, 55124)

Genes (15):
HSP90AA1, NF1, STIP1, DMXL2, DDX4, DICER1, NELFCD, PTGES3, AARSD1, ERC1, FKBP5, MTHFD1L, KIF6, PIWIL1, SMCHD1

Link: http://www.ncbi.nlm.nih.gov/gene/55124
